Organism: Homo sapiens
Source: miEAA, NPInter mature

microRNAs (34):
hsa-miR-103a-2-5p, hsa-miR-106b-3p, hsa-miR-1224-3p, hsa-miR-125a-3p, hsa-miR-125b-5p, hsa-miR-129-2-3p, hsa-miR-129-5p, hsa-miR-130a-3p, hsa-miR-15b-5p, hsa-miR-16-1-3p, hsa-miR-185-3p, hsa-miR-195-3p, hsa-miR-199a-5p, hsa-miR-212-5p, hsa-miR-28-3p, hsa-miR-296-3p, hsa-miR-3139, hsa-miR-3184-3p, hsa-miR-346, hsa-miR-34a-3p, hsa-miR-377-3p, hsa-miR-423-5p, hsa-miR-424-5p, hsa-miR-4306, hsa-miR-4319,
hsa-miR-4644, hsa-miR-485-3p, hsa-miR-491-3p, hsa-miR-497-3p, hsa-miR-503-3p, hsa-miR-615-3p, hsa-miR-6884-5p, hsa-miR-708-3p, hsa-miR-760

microRNA set: TMEM86B
